Organism: Mus musculus
Source: miEAA, miRBase Seed family mature

microRNAs (1):
- mmu-miR-126a-5p

microRNA set: AUUAUUA
